Organism: Mus musculus
Source: miEAA, miRWalk GO mature

microRNAs (2):
mmu-let-7b-5p, mmu-miR-124-3p

microRNA set: GO0060402 calcium ion transport into cytosol
